Organism: Bos taurus
Source: Gene Ontology annotations
Aspect: biological process
Evidence codes: IBA biological aspect of ancestor; IEA electronic annotation; ISS sequence or structural similarity

Genes annotated directly (8):
- CASP3 (caspase 3): involved in, IEA; ISS
- DDI1 (DNA damage inducible 1 homolog 1): involved in, IBA; IEA; ISS
- DDRGK1 (DDRGK domain containing 1): involved in, IEA; ISS
- PIN1 (peptidylprolyl cis/trans isomerase, NIMA-interacting 1): involved in, ISS
- PYCARD (PYD and CARD domain containing): involved in, IEA; ISS
- SEPTIN8 (septin 8): involved in, ISS
- USP19 (ubiquitin specific peptidase 19): involved in, IBA; IEA
- USP4 (ubiquitin specific peptidase 4): involved in, ISS; IBA; IEA

Genes annotated directly: involved in, IEA (30):
- APOA2 (apolipoprotein A2)
- BAG6 (BAG cochaperone 6)
- CDKN2AIP (CDKN2A interacting protein)
- CTSA (cathepsin A)
- DACT1 (dishevelled binding antagonist of beta catenin 1)
- DAD1 (defender against cell death 1)
- DDI2 (DDI proteasomal shuttling factor 2)
- DSG3 (desmoglein 3)
- FBXO4 (F-box protein 4)
- GGA3 (golgi associated, gamma adaptin ear containing, ARF binding protein 3)
- GIPC1 (GIPC PDZ domain containing family member 1)
- HDAC3 (histone deacetylase 3)
- HDAC6 (histone deacetylase 6)
- HDAC8 (histone deacetylase 8)
- INSC (INSC spindle orientation adaptor protein)
- LRRK2 (leucine rich repeat kinase 2)
- LSS (lanosterol synthase)
- MOSMO (modulator of smoothened)
- MUL1 (mitochondrial E3 ubiquitin protein ligase 1)
- NEDD4L (NEDD4 like E3 ubiquitin protein ligase)
- RNF128 (ring finger protein 128)
- SIAH3 (siah E3 ubiquitin protein ligase family member 3)
- SREBF1 (sterol regulatory element binding transcription factor 1)
- TARDBP (TAR DNA binding protein)
- TERT (telomerase reverse transcriptase)
- TMEM25 (transmembrane protein 25)
- TRIM24 (tripartite motif containing 24)
- USP36 (ubiquitin specific peptidase 36)
- USP7 (ubiquitin specific peptidase 7)
- VPS35 (VPS35 retromer complex component)

Genes annotated directly: involved in, IBA (28):
- A0A3Q1MC38
- LOC112446467 (ubiquitin carboxyl-terminal hydrolase 17-like protein 6)
- LOC790134 (ubiquitin carboxyl-terminal hydrolase 17-like protein 6)
- USP1 (ubiquitin specific peptidase 1)
- USP10 (ubiquitin specific peptidase 10)
- USP12 (ubiquitin specific peptidase 12)
- USP13 (ubiquitin specific peptidase 13)
- USP15 (ubiquitin specific peptidase 15)
- USP16 (ubiquitin specific peptidase 16)
- USP2 (ubiquitin specific peptidase 2)
- USP20 (ubiquitin specific peptidase 20)
- USP21 (ubiquitin specific peptidase 21)
- USP22 (ubiquitin specific peptidase 22)
- USP24 (ubiquitin specific peptidase 24)
- USP26 (ubiquitin specific peptidase 26)
- USP27X (ubiquitin specific peptidase 27 X-linked)
- USP28 (ubiquitin specific peptidase 28)
- USP3 (ubiquitin specific peptidase 3)
- USP30 (ubiquitin specific peptidase 30)
- USP31 (ubiquitin specific peptidase 31)
- USP32 (ubiquitin specific peptidase 32)
- USP33 (ubiquitin specific peptidase 33)
- USP37 (ubiquitin specific peptidase 37)
- USP42 (ubiquitin specific peptidase 42)
- USP43 (ubiquitin specific peptidase 43)
- USP44 (ubiquitin specific peptidase 44)
- USP5 (ubiquitin specific peptidase 5)
- USP50 (ubiquitin specific peptidase 50)

Further genes annotated to more specific terms (126):
- DSP (desmoplakin)
- PIK3R1 (phosphoinositide-3-kinase regulatory subunit 1)
- XBP1 (X-box binding protein 1)
- RASSF2 (Ras association domain family member 2)
- RPL23 (ribosomal protein L23)
- TMEM88 (transmembrane protein 88)
- RTN4 (reticulon 4)
- MDM4 (MDM4 regulator of p53)
- TRIM21 (tripartite motif containing 21)
- AFM (afamin)
- SEC16A (SEC16 homolog A, endoplasmic reticulum export factor)
- CCT2 (chaperonin containing TCP1 subunit 2)
- FYRD1 (FYRN and FYRC domains INO80 complex interactor 1)
- PYURF (PIGY upstream open reading frame)
- CCT5 (chaperonin containing TCP1 subunit 5)
- TELO2 (telomere maintenance 2)
- HSPB1 (heat shock protein family B (small) member 1)
- CRYAA (crystallin alpha A)
- G5E5H5
- NOP53 (NOP53 ribosome biogenesis factor)
- BAG3 (BAG cochaperone 3)
- UTP25 (UTP25 small subunit processome component)
- CCT6A (chaperonin containing TCP1 subunit 6A)
- SIRT6 (sirtuin 6)
- HTT (huntingtin)
- WFS1 (wolframin ER transmembrane glycoprotein)
- TNIP2 (TNFAIP3 interacting protein 2)
- CRTAP (cartilage associated protein)
- CUL3 (cullin 3)
- PPIB (peptidylprolyl isomerase B)
- GLMP (glycosylated lysosomal membrane protein)
- GET1 (guided entry of tail-anchored proteins factor 1)
- PAK4 (p21 (RAC1) activated kinase 4)
- HSP90AA1 (heat shock protein 90 alpha family class A member 1)
- PDCL3 (phosducin like 3)
- COA8 (cytochrome c oxidase assembly factor 8)
- CCT7 (chaperonin containing TCP1 subunit 7)
- AAK1 (AP2 associated kinase 1)
- SIRT1 (sirtuin 1)
- GRN (granulin precursor)
- ATP1B3 (ATPase Na+/K+ transporting subunit beta 3)
- CDC37 (cell division cycle 37, HSP90 cochaperone)
- SYVN1 (synoviolin 1)
- EP300 (E1A binding protein p300)
- IGF1 (insulin like growth factor 1)
- DSG1 (desmoglein 1)
- SENP2 (SUMO specific peptidase 2)
- CBX4 (chromobox 4)
- CREBL2 (cAMP responsive element binding protein like 2)
- RAB21 (RAB21, member RAS oncogene family)
- CBLB (Cbl proto-oncogene B)
- TESC (tescalcin)
- CEP63 (centrosomal protein 63)
- PTGES3 (prostaglandin E synthase 3)
- CDC73 (cell division cycle 73)
- G3N2V5
- MYLIP (myosin regulatory light chain interacting protein)
- DAZAP2 (DAZ associated protein 2)
- TUBA1A (tubulin, alpha 1a)
- PLPP3 (phospholipid phosphatase 3)
- NAA30 (N-alpha-acetyltransferase 30, NatC catalytic subunit)
- SPPL2C (signal peptide peptidase like 2C)
- LAMP1 (lysosomal associated membrane protein 1)
- DVL1 (dishevelled segment polarity protein 1)
- BAG2 (BAG cochaperone 2)
- MT3 (metallothionein 3)
- CAMLG (calcium modulating ligand)
- TRIM44 (tripartite motif containing 44)
- CDC37L1 (cell division cycle 37 like 1, HSP90 cochaperone)
- EFNA1 (ephrin A1)
- CLU (clusterin)
- PIM2 (Pim-2 proto-oncogene, serine/threonine kinase)
- TSPAN1 (tetraspanin 1)
- HSP90AB1 (heat shock protein 90 alpha family class B member 1)
- MFSD1 (major facilitator superfamily domain containing 1)
- KDM8 (lysine demethylase 8)
- UFL1 (UFM1 specific ligase 1)
- PEX19 (peroxisomal biogenesis factor 19)
- TCP1 (t-complex 1)
- RNF139 (ring finger protein 139)
- PPP1CA (protein phosphatase 1 catalytic subunit alpha)
- EPHA4 (EPH receptor A4)
- DERL1 (derlin 1)
- CCT3 (chaperonin containing TCP1 subunit 3)
- CALR (calreticulin)
- GAPDH (glyceraldehyde-3-phosphate dehydrogenase)
- AHSP (alpha hemoglobin stabilizing protein)
- NR1D1 (nuclear receptor subfamily 1 group D member 1)
- APOA1 (apolipoprotein A1)
- PARK7 (Parkinsonism associated deglycase)
- RABL3 (RAB, member of RAS oncogene family like 3)
- CCT4 (chaperonin containing TCP1 subunit 4)
- HYPK (huntingtin interacting protein K)
- MDM2 (MDM2 proto-oncogene)
- MCM8 (minichromosome maintenance 8 homologous recombination repair factor)
- STK4 (serine/threonine kinase 4)
- GSN (gelsolin)
- CSN3 (casein kappa)
- GNAQ (G protein subunit alpha q)
- TMC8 (transmembrane channel like 8)
- CTSH (cathepsin H)
- SAXO1 (stabilizer of axonemal microtubules 1)
- MARCHF7 (membrane associated ring-CH-type finger 7)
- CHEK2 (checkpoint kinase 2)
- SRC (SRC proto-oncogene, non-receptor tyrosine kinase)
- CHP1 (calcineurin like EF-hand protein 1)
- SMAD7 (SMAD family member 7)
- SOX17 (SRY-box transcription factor 17)
- SNCA (synuclein alpha)
- TRIM39 (tripartite motif containing 39)
- COG3 (component of oligomeric golgi complex 3)
- COG7 (component of oligomeric golgi complex 7)
- TAF9 (TATA-box binding protein associated factor 9)
- ATP1B1 (ATPase Na+/K+ transporting subunit beta 1)
- FBXL3 (F-box and leucine rich repeat protein 3)
- HPS4 (HPS4 biogenesis of lysosomal organelles complex 3 subunit 2)
- GTPBP4 (GTP binding protein 4)
- PFN2 (profilin 2)
- BAG5 (BAG cochaperone 5)
- WDR81 (WD repeat domain 81)
- A0AAF6YQ55
- HCFC1 (host cell factor C1)
- CSN1S1 (casein alpha s1)
- NLK (nemo like kinase)
- D2HGDH (D-2-hydroxyglutarate dehydrogenase)
- CREB1 (cAMP responsive element binding protein 1)

GO term: regulation of protein stability
Any process that affects the structure and integrity of a protein, altering the likelihood of its degradation or aggregation.
Identifier: GO:0031647
Parent terms: is a regulation of biological quality
Child terms with annotated genes: protein destabilization (27); protein stabilization (112)
